C4-dicarboxylate transmembrane transporter activity (GO:0015556)
Danio rerio, FishEnrichr library GO Molecular Function 2018

Set type: genes annotated to a Gene Ontology molecular function

Genes (16):
- slc13a5b (solute carrier family 13 member 5b)
- slc38a7 (solute carrier family 38 member 7)
- slc13a3 (solute carrier family 13 member 3)
- slc25a12 (solute carrier family 25 member 12)
- slc25a18 (solute carrier family 25 member 18)
- slc25a14 (solute carrier family 25 member 14)
- si:ch1073-100f3
- slc25a55a (solute carrier family 25 member 55a)
- slc25a55b (solute carrier family 25 member 55b)
- slc13a1 (solute carrier family 13 member 1)
- slc25a13 (solute carrier family 25 member 13)
- slc25a22a (solute carrier family 25 member 22a)
- slc25a22b (solute carrier family 25 member 22b)
- slc25a10b (solute carrier family 25 member 10b)
- slc13a4 (solute carrier family 13 member 4)
- slc13a5a (solute carrier family 13 member 5a)
